Organism: Homo sapiens
Source: Enrichr library Rummagene transcription factors
Set type: gene sets mined from supplementary tables of open-access papers
Resource: https://rummagene.com/

Genes (29):
BCAP29, BCAP31, BCL11A, BCL2L1, BCL2L14, BET1, BFAR, BHLHE40, BID, BLVRB, BLZF1, BMP4, BNIP1, BOLA1, BRCC3, BRD4, BRK1, BRMS1, BROX, BSPRY, BTF3, BUD23, BUD31, BZW1, C1QBP,
C2, CZIB, FAM174C, MYG1

Gene set: PMC9746874-DataSheet1.PDF-10-BBX BBX
Study: PMC9746874
